microRNA set: cardiac chamber development (GO:0003205)
Species: Mus musculus
Database: miEAA, GO Annotations indirect mature

microRNAs (3):
mmu-miR-340-5p mmu-miR-30e-5p mmu-miR-9-5p
